GO term: RNA polymerase II cis-regulatory region sequence-specific DNA binding
Species: Nakaseomyces glabratus CBS 138
Database: Gene Ontology annotations
Description: Binding to a specific upstream regulatory DNA sequence (transcription factor recognition sequence or binding site) located in cis relative to the transcription start site (i.e., on the same strand of DNA) of a gene transcribed by RNA polymerase II.
Identifier: GO:0000978
Parent terms: is a RNA polymerase II transcription regulatory region sequence-specific DNA binding; is a cis-regulatory region sequence-specific DNA binding
Aspect: molecular function
Evidence codes: IDA direct assay; IEA electronic annotation

Genes annotated directly (6):
- PDC2 (Pdc2p): enables, IDA PMID:38861404
- AP1: enables, IEA
- THI3 (branched-chain-2-oxoacid decarboxylase THI3): enables, IDA PMID:38861404
- SKN7 (kinase-regulated stress-responsive transcription factor SKN7): enables, IEA
- SWI6 (transcriptional regulator SWI6): enables, IEA
- CAGL0D01012g: contributes to, IEA
